Relations of Homo sapiens LMBRD1 in MSigDB transcription factor motif sets, through Pathway Commons

LMBRD1 has its expression controlled by ATF2; ATF6; CREB1; E4F1; JUN; NFE2L1; XBP1.